Organism: Homo sapiens
Source: Enrichr library Rummagene kinases
Set type: gene sets mined from supplementary tables of open-access papers
Resource: https://rummagene.com/

Genes (223):
CDC25C, CHIT1, COL12A1, PSG4, IQGAP3, FOLR1, CNIH2, MUC5B, WDR72, NMNAT2, CA9, KLHL31, MYBL2, KIF23, RUMY4, PPP2R2C, KIF14, ANKFN1, ITPKA, CDC7, ACAN, CCNE2, SLC1A2, HPCAL4, CDKN2A,
RUMY3, CCNE1, GTF2H2, SPSB4, NDC80, KIF4B, TDO2, EMILIN3, AR, KIF15, COL2A1, PCDHGA4, GTF2H2C_2, BARX2, CDC20, CEL, PSCA, ADH1C, GPC5, SV2A, ANKRD1, NELL1, CENPF, KCNQ5, UCHL1,
PSG3, ZIC1, C4BPA, BRME1, SRPK3, KIF18B, C5AR2, TROAP, FSCN1, ESPNL, PCDHGB2, SERINC5, VGF, TMEM139, SLC44A5, TYMS, PCDHGA2, ALDH3B2, CAPN6, CXCL2, ARMC3, PSG8, DLGAP5, CXCL3, GPC6,
TP73, TTK, CEACAM5, DLK2, POU3F2, CARMIL2, PKP1, BIRC5, COL13A1, UBE2C, ADAMTS7, MYCN, MFAP2, COL7A1, IL22RA1, PCDHGB4, FSD1, BRDT, CDC45, RUMY2, PI15, HORMAD1, GAD1, SUSD2, ESPL1,
COL11A1, CACHD1, GABRB3, EDN2, IGF2BP3, TP63, SEMA3A, RFLNA, HJURP, RUMY1, WNK4, POLE2, PCDHGB6, PKMYT1, DIAPH3, E2F1, FOXM1, DUSP15, NEIL3, ADAM12, SPEG, CENPA, ITGA2B, CYP4B1, SYCP2,
WDR62, SAA1, PSG9, GJC1, SALL4, RAD54L, CAMK2B, GLDC, NXPH4, DEFB1, TRO, CEACAM1, ABCA13, NALF1, LRRN4, MELK, ADH1B, BCAS1, COL11A2, PSG1, CEACAM6, CPXM1, GRIK5, PSG6, AMPH,
SCG5, GTF2H2C, UHRF1, SPHK1, TWIST1, UPK3BL1, PCDHGA6, EXO1, CRABP1, UGT1A6, C2CD4C, ADH1A, FAM171A2, CXCL1, ERN2, CCNB2, KIF1A, ACER2, DMRTA2, PIGR, PWWP3B, NEK2, COL5A3, CELF5, MAB21L3,
TPX2, CEACAM7, COCH, DTL, CDH24, IL6ST, DEPDC1, HMGA2, ASPM, HAVCR1, TM4SF4, GJB1, SPC25, GTSE1, KIFC1, KIF4A, CDKN3, ZCCHC12, PIF1, FLNC, ZBTB8B, OSR2, NUF2, PLK1, DPF1,
ZCCHC18, TNFRSF25, PHACTR3, SAA2, JSRP1, NLRP12, PSG7, AGTR2, CRABP2, NGF, LTF, GLB1L3, ADGRB2, LYPD6, ZFHX4, SPC24, PIMREG, CPT1C, LAMA1, AURKB, DNAH5, CAPN13, COL9A3

Set: PMC5406526-mmc2.xlsx-CDC7 Expression Signature-Gene Expression Signature Based On CDC7 Expression Levels CDC7
Study: PMC5406526
